Organism: Rattus norvegicus
Source: miEAA, NPInter mature

microRNAs (1):
- rno-miR-29b-3p

microRNA set: GR
